Organism: Aspergillus nidulans FGSC A4
Source: Gene Ontology annotations
Aspect: biological process
Evidence codes: IBA biological aspect of ancestor

Genes annotated directly (1):
- ANIA_03901 (L-lactate dehydrogenase (cytochrome)): involved in, IBA

Further genes annotated to more specific terms (5):
- ANIA_01642 (FAD-binding oxidoreductase)
- ANIA_04792 (uncharacterized protein)
- ANIA_07068 (FAD-binding oxidoreductase)
- ANIA_08317 (putative D-lactate dehydrogenase (cytochrome))
- ANIA_09066 (FAD-binding oxidoreductase)

GO term: lactate metabolic process
The chemical reactions and pathways involving lactate, the anion of lactic acid.
Identifier: GO:0006089
Synonyms: 2-hydroxypropanoate metabolic process; 2-hydroxypropanoate metabolism; alpha-hydroxypropionate metabolic process; alpha-hydroxypropionate metabolism; lactate metabolism
Parent terms: is a monocarboxylic acid metabolic process
Child terms with annotated genes: lactate catabolic process (5)
